Mandibulofacial Dysostosis
Homo sapiens, DisGeNET, curated associations

UMLS: C0242387
Class: Disease or Syndrome

Associated genes (4):
- TCOF1 (treacle ribosome biogenesis factor 1): score 1.00; CTD, GENOMICS_ENGLAND, UNIPROT; 5 papers
- POLR1C (RNA polymerase I and III subunit C): score 0.50; CTD; 1 papers
- EDNRA (endothelin receptor type A): score 0.40; GENOMICS_ENGLAND; 1 papers
- POLR1D (RNA polymerase I and III subunit D): score 0.38; CTD; 1 papers
